folic acid catabolic process
Sus scrofa, Gene Ontology annotations

The chemical reactions and pathways resulting in the breakdown of folic acid, pteroylglutamic acid.

Identifier: GO:0046657
Synonyms: folate catabolic process; folate catabolism; folic acid breakdown; folic acid catabolism; folic acid degradation; vitamin B9 catabolic process
Parent terms: is a folic acid-containing compound catabolic process; is a water-soluble vitamin catabolic process; is a dicarboxylic acid catabolic process; is a folic acid metabolic process
Aspect: biological process
Evidence codes: IBA biological aspect of ancestor; IEA electronic annotation

Genes annotated directly (1):
- MTHFS (methenyltetrahydrofolate synthetase): involved in, IEA

Shown not to apply (1):
- PM20D2 (peptidase M20 domain containing 2): involved in, IBA
